Highly expressed in Fibroblast choroid plexus
Rattus norvegicus, miEAA, Cellular miRNAome Highly expressed mature

microRNAs (11):
rno-let-7c-5p, rno-let-7f-5p, rno-miR-100-5p, rno-miR-127-3p, rno-miR-143-3p, rno-miR-191a-5p, rno-miR-21-5p, rno-miR-22-3p, rno-miR-30a-5p, rno-miR-92a-3p, rno-miR-99b-5p
